StemCell_West07_669genes
Homo sapiens, GeneSigDB

Table S2b. Downregulated in Tumor Relative to Normal

Tissue: Stem Cell
Study organism: Human
Platform: affy_U133A
Source paper: PMID 17234769, TableS2b1

Genes (545):
RIMS2, ARAP1, IGFBP5, SEMA6A, EMD, ZNF185, RGN, CYP7B1, NAB2, LAMB2, NDRG2, MXD4, FZD1, CTSF, MT1X, ISLR, LPAR1, SSH3, FOS, FTSJ1, CCDC85B, KLHDC8A, H2BC15, RARA, TM4SF1,
CASKIN2, ARHGAP25, MUC2, ECHDC2, ADIPOQ, THUMPD1, FERMT1, SHC2, FGF12, SNORA69, GBX1, GSDMD, CASP9, COX7A1, ZFP36L2, H3-3B, CALD1, DIP2C, AAK1, AC090579.1, SYDE1, LRRN3, LSM14A, HNF4A, RASSF2,
AHNAK, APOC1, TTC19, PATZ1, CXCL12, CTAGE8, RASIP1, ALAS1, PDGFD, HSD3BP2, TNS1, MTNR1A, DDX27, TNFSF10, ASB13, CEBPD, EGR1, EMILIN1, BAALC, ABCA1, KMT2A, HSD3B2, GSTT1, NPR1, GABBR1,
LUC7L, CER1, EPX, NUPR1, BTG2, IL33, ESRRG, PLA2G6, CTSO, RP4-595K12.1, PLEKHO2, PRPF8, RBMS3, KCTD14, PAWR, ARMC9, SRSF5, LHPP, OR2J3, RAMP1, PLP1, TLE2, COLEC11, PLPP3, FBXW4,
EHD3, NOCT, RORA, SLC16A2, LTBP4, ST3GAL6, FTSJ3, NR2F1, C3, HEPH, TCF7L1, VAMP2, CDC42EP4, EIF3M, HOXB1, FBLN1, SMTN, HDAC4, GRAMD4, NRXN1, ADH1B, EXT1, MMP23B, UBB, LUZP2,
MAOB, OGT, OMD, SUPT6H, SRGAP3, RARRES2, HYI, EIF4EBP3, NPY1R, KLF5, LRRC32, RBFA, CFD, ITGA8, IL18BP, ADAM22, EBP, HOPX, CRISPLD2, PLTP, FAAH, LHFPL6, SEPTIN6, FLRT1, FUT8,
RNF39, PIP4K2B, GCAT, DNPH1, ATP2B3, COQ8A, PCGF2, EEF1D, RPL5, C1R, UBTF, NR4A2, WDR6, SERPING1, CRHBP, EPHX2, MS4A2, INTS9, MT1G, STAB1, SCN7A, ICAM1, ZMYND11, SORBS1, ACSF2,
CSDC2, CNOT1, PODXL, ASMTL, NR2F2, TM7SF2, SF1, SCUBE2, DPT, CD34, ATP1B3, APOD, STUB1, PLAT, C7, FAS, RHOT1, PKIG, MFAP5, EIF2B4, RPL27, MAPK10, CD248, DEFB4B, FAH,
OLFML3, KAT6B, FOXC2, ZNF688, PID1, AKR7A2, ALDH6A1, PNLIPRP1, MAFF, AL359259.1, CAVIN1, PTCH1, WNT4, FXYD1, IFITM2, CSF1, TNFRSF25, LAMA2, ATP1A2, SOD3, TPSAB1, MICAL2, PLA2G4A, COL6A1, ADAMTSL3,
TAGLN, IL17RB, TMCC1, ZNF331, CUL5, LAMC3, IFT46, TCF21, ACTG1, GLS2, LSP1, CYBB, VEZF1, COX16, METTL9, SIRT2, CACNG5, EIF2D, SEPTIN4, NPEPPS, GMPR, SGSM2, SLC23A2, PHACTR2, NUP88,
ERBB3, ASPN, SPATA20, DNAJC4, CHD4, DUSP1, FOSB, MAP3K11, NGFR, NEIL1, BCAT2, IRF1, HSD3BP1, KCNQ1, CAT, DNAJB12, RUNX1, HDDC2, CTD-2165H16.1, SPSB3, MECP2, ABCB1, OGN, CD55, CALHM2,
SIRPA, MYLIP, PARVB, UBXN1, AOX1, SPON2, KLF6, JAM3, DKK3, PTGIS, CHRDL1, IRF5, TOB2, LMOD1, CTTN, PGPEP1, AMT, POLDIP2, TPT1, TGFB3, HIBCH, ARHGEF15, TK2, AMPD3, IGFBP6,
WWP2, C1QTNF1, B3GNT4, SLC25A4, PLEKHO1, WBP1L, CIB2, CBFA2T3, CLEC3B, CDH6, NDUFB11, VWA5A, PEBP1, SLC47A1, TOB1, SNORA48, PTGER4, ABHD14A, TSPYL4, PLN, CNN2, LEPR, TPD52L1, CREBL2, IER3,
CUEDC2, VCAN, RCBTB2, NAA60, SLCO2A1, MICALL2, DHRS1, RPL38, NCF4, CSRP1, SIRT1, KYNU, RPS9, DLGAP1, ZYX, SV2B, TALDO1, NKRF, KLF11, KCNA5, KIF5C, KLK5, NUDT3, GLUD1, CERK,
RAPGEF4, EGR3, SREBF1, RBPMS, LARP6, OPLAH, OLFML1, FAM182B, SPOCK2, COL4A4, CXCR5, PTH1R, EFEMP2, DXO, ABCG1, APOL6, MMP2, IRF4, SLC25A28, NFIC, DCXR, FMO2, CHD3, FHL1, MT1E,
TNFSF13, RPL29, MYO7A, MPST, GTF2H5, LY6E, CNP, LYRM1, CREB3L1, CYB561, CRYL1, RAI2, GAS1, RHOB, NR4A3, RAB13, MSRA, KCNK3, DGKA, FBLN5, KCNJ5, ST3GAL4, CREM, REM1, CCL2,
CAMK1, IGFBP4, MT2A, CCN3, CYP2A7, GEM, RP11-16F15.1, EOLA2, NR4A1, SORBS2, TMEM222, DDI2, ALDH3A2, AADAC, PDGFRA, AXL, PPIG, SHLD2, AEBP1, PTPN4, MGP, PDK2, GGT5, RPS4X, GPC3,
RP4-781L3.1, RNF122, VSNL1, BGN, GPM6B, EPHA2, CFHR1, MEIS3P2, JUNB, RANBP9, ACADVL, SSPN, ID4, CYP11B2, DDX5, LGI1, PRELP, MGMT, SNORA70, TEK, IFI35, DUSP26, FKBP9P1, CTH, GPT,
PHKG1, ALDH1L1, CDH2, PAK5, CEP68, MEPCE, AGTR1, G0S2, IFT38, PDZRN3, HOXB5, NYNRIN, GPRASP1, KCNN2, MINAR1, SORBS3, DCN, NHERF1, CTDSP1, ARHGEF3, PARP3, SOX9, CFH, LRP1, LRP5,
AC007182.1, CD81, MVP, FAXDC2, TMEM204, RARRES1, KCNA4, COL4A3, LMF1, DNAJC12, AKR1B1, ATP10A, SNORA21, VIPR1, ABLIM1, C1S, SGCG, SEMA3B, NBL1, MEIS2, CNNM2, EIF3L, PHLDA1, CYP11B1, PCDHGC5,
MOXD1, KLF2, DOCK1, AC093158.1, POLL, SRPK3, SFRP4, ATRX, ROBO3, KAT2A, HOXA5, HTR2B, DYNLT3, IER2, BDH2, ITM2A, ZFP36, RBKS, KDM5A, MICALL1, ASCC1, HGF, ESR1, TSPO, RSF1,
MPG, LUM, MXRA5, POSTN, MT1H, PCSK2, SPON1, FAM53B, GAS7, ACSM5, AC002094.1, WFDC1, CCNL1, INPP5K, PLD1, MYLK, CD2BP2, CD302, CYP21A1P, RETSAT
